# increased embryo size

Organism: Mus musculus (genes given as human orthologs)
Source: Harmonizome dataset MPO Gene-Phenotype Associations
Set type: phenotype
Association: gene-phenotype associations from phenotyping studies of knockout mice
Measurement: association by various assays depending on phenotype

larger proportions of embryo compared to littermates or other controls (sensu Mus: up to E14, or the completion of organogenesis) (Mammalian Phenotype Ontology, MP_0001699)

Genes (7):
GLI3, VEZF1, GPC3, CRB2, SMARCC2, IGF2R, PDGFRA

Link: http://www.informatics.jax.org/searches/Phat.cgi?id=MP:0001699
